Organism: Homo sapiens
Source: ChEA3 tissue library, fibroblast
Content: genes co-expressed with the factor in samples of this tissue

Co-expressed genes (300):
AC073072.6, OR4E1, OR5BR1P, RP11-54P19.1, ACTG1P22, SLC6A5, OR10J5, MTND1P5, DRD5P2, CENPIP1, PPP4R3C, CICP11, TLX1, CTC-429C10.7, MTND4P23, MAP3K19, RP11-404F10.6, OR2Y1, SLC9B1P2, CICP20, NLRP13, SPATA31D5P, RP11-321E2.8, OR1G1, CTC-344H19.6,
SLC66A2P1, ISX, OR6P1, FAM90A12, TRBV7-8, CCDC187, RP11-795A2.2, SLC6A7, OR2Z1, KRTAP6-3, ABC9-43961700F1.1, OR51S1, UMOD, FAM90A24, OR6C2, SLC6A2, OR5H1, OR5B19P, RP11-87O11.1, APOA5, C11orf42, AGGF1P7, OR51B8P, OR5M8, OR4K1,
OR4P1P, RP11-59E19.3, VN1R96P, RP11-500M10.1, RAC1P8, ECM1P1, RP11-60C6.3, WBP1LP1, OR7E25P, GTF2IP3, AC079355.1, OR4D11, GRK1, CHST5, SALL4P2, NKX6-3, MAGEB16, RP11-90K18.1, RNASEH2B, CLDN17, RP11-382F24.1, NIPA2P1, SCGB1D1, MUC2, SNX33P1,
ABCC8, PAX5, LPA, ZNF285CP, UGT2B25P, OR8G2P, TRIM43CP, RP11-61D1.3, SLC17A3, AC098826.5, FAM90A2P, RP11-81M19.1, EIF2AP4, GPR6, RP11-566K19.8, TMIGD1, RP11-535N6.2, TRIM53AP, ANKRD26P2, ZDHHC20P4, SPATA31D2P, NXNP1, LCN6, IL22RA2, RP4-555N2.4,
RESP18, OR11H4, SLC38A8, AP001425.14, TARS2P1, AC012075.1, OR4A43P, RP13-977E11.1, HM190170.1, OR4A46P, PRSS58, RP3-492P14.2, RP11-638L3.2, USP17L18, OR52E6, CTD-2343P13.1, CT45A2, C7orf33, AC092646.1, OR4C9P, RP1-272E8.2, BECN1P2, OR10T2, CH507-236L23.4, CCDC63,
IGHV1OR15-3, RP11-810K23.10, RP11-775A1.2, CRYAA, OR1X5P, RP11-983G14.5, DSCR4, IGHEP1, RNASE9, ANHX, IFNWP18, IGHV3-57, CTD-2564P9.3, OR4A18P, OR4C14P, AC016907.2, IGKV1-37, AC062016.3, OR6C74, RP11-127H13.1, RP11-983G14.2, OR7E8P, OR5L2, DUX4L16, RP11-589F4.2,
MTCYBP20, MTND2P11, VN1R9P, OR13C8, KRTAP12-2, AGGF1P4, AC079776.6, KRTAP4-6, AC016908.1, CCDC166, TSPY10, CLDN25, AC006022.4, RP11-266I3.9, GLYATL3, RP11-554D14.1, RP11-813N20.2, IGHV3-42, LRIT2, FAM90A6P, CSHL1, KRTAP10-5, OR4V1P, CYP11B2, MAGEA7P,
OR4G1P, CBLN4, FAM90A14, LHFPL7, FAM90A5, OR6B2, GUCA2B, FNDC3CP, DUX4L20, DUX4L22, DUX4L23, DUX4L24, RP11-91K8.4, GCSHP1, SLITRK2, MGAT2P2, RP11-646J21.7, OR2M5, MTND4P34, DUX4L25, GSTA7P, CEACAM18, RP11-368M16.10, RP11-402P6.15, RP11-659P15.2,
SSU72L2, TNP2, OR9A1P, GHC-602D8.2, MROH2A, MTCO1P1, THAP12P5, MTND4P31, EXOGP1, RP11-68L18.2, STATH, ZNF299P, AC007115.3, PHB1P17, PDYN, RP11-126O22.4, VN1R5, LRIT1, MS4A8, REXO1L12P, TSPY3, CLEC19A, TRIM49D2, RP11-314A15.2, GOLGA8CP,
UGT2B26P, RP11-294C11.1, SPPL2C, RP11-536C10.20, GLDCP1, OR2M4, UGT2A3, CICP18, OR9L1P, RP11-629F19.1, AC069513.1, MYO5BP2, OR4D7P, FAM194C, PGBP, FGF3, DUX4L35, NMNAT1P2, LIPF, AC103564.6, MRGPRX4, AC073135.8, CICP6, RP11-1360M22.2, REG1B,
RP11-810K23.6, CACNG2, PPP1R14BP5, BSNDP4, SIGLEC28P, EIF4BP4, RPGRIP1, RP13-266I11.1, OR52M2P, GOLGA6B, SYT9, TCP10L3, FAM90A27P, CENPUP1, PTCD2P2, FOXD4L4, PPP1R26P4, CXCR2P1, OR10AD1, RP11-314A15.3, PVALEF, TOPAZ1, MAGEA11, AGGF1P5, TGM7,
ZNF209P, SFTPA1, ITIH6, SLC22A24, AC073055.2, GGT3P, TUBA3GP, PRR20C, APOBEC1, FAM47B, IFNA21, KRTAP9-12P, WNT3, KRABD5P1, OR2R1P, RP11-536P16.5, TRPC7, CTD-2557P19.4, KCNK4, RP11-342M3.2, TACC1P1, ADGRE4P, POM121L8P, GABRR3, DUX4L26

Transcription factor: ZNF80 (zinc finger protein 80)
